# absent vestibular nerve

Organism: Mus musculus
Source: Mouse Genome Informatics, Mammalian Phenotype annotations of single-gene genotypes

absence of the part of the vestibulocochlear nerve [CN VIII] that is peripheral to the vestibular root

Genes whose perturbation gives this phenotype (1):
- Hoxa1 (homeobox A1): Hoxa1<tm1Mrc>/Hoxa1<tm1Mrc> PMID:1346922

Identifier: MP:0004719
Synonyms: absent nervus vestibularis; absent pars vestibularis nervi vestibulocochlearis; absent superior part of vestibulocochlear nerve; absent vestibular part of vestibulocochlear nerve; absent vestibular root of cranial nerve VIII
Parent terms: is a abnormal vestibular nerve morphology
